Organism: Caenorhabditis elegans
Source: Alliance of Genome Resources disease annotations
Evidence codes: IEA electronic annotation

Associated genes (1):
- rad-51 (DNA repair protein RAD51 homolog): implicated via orthology, IEA based on RAD51 (Hsa)

Disease: mirror movements 2
A congenital mirror movement disorder that has material basis in heterozygous mutation in the RAD51 gene on chromosome 15q15.
Identifier: DOID:0070637
Synonyms: MRMV2
Parent terms: is a autosomal dominant disease; is a congenital mirror movement disorder; is a Dyskinesias
